Gene set: Macular degeneration
Species: Homo sapiens
Database: Enrichr library DisGeNET
Set type: genes associated with a disease
Resource: https://www.disgenet.org

Genes (61):
- CDH3 (cadherin 3)
- EFEMP1 (EGF-like fibulin extracellular matrix protein 1)
- ABCC6 (ATP binding cassette subfamily C member 6)
- IFT54 (intraflagellar transport 54)
- TTC8 (tetratricopeptide repeat domain 8)
- RHO (rhodopsin)
- ARMS2 (age-related maculopathy susceptibility 2)
- TIMP3 (TIMP metallopeptidase inhibitor 3)
- FBN2 (fibrillin 2)
- PRCD (photoreceptor disc component)
- RLBP1 (retinaldehyde binding protein 1)
- CEP78 (centrosomal protein 78)
- BBS10 (Bardet-Biedl syndrome 10)
- SERPINF1 (serpin family F member 1)
- PRPF31 (pre-mRNA processing factor 31)
- RAX2 (retina and anterior neural fold homeobox 2)
- CLN3 (CLN3 lysosomal/endosomal transmembrane protein, battenin)
- MMP2 (matrix metallopeptidase 2)
- ABCA4 (ATP binding cassette subfamily A member 4)
- POU5F1 (POU class 5 homeobox 1)
- CFH (complement factor H)
- VEGFA (vascular endothelial growth factor A)
- ANO10 (anoctamin 10)
- CX3CR1 (C-X3-C motif chemokine receptor 1)
- RIMS1 (regulating synaptic membrane exocytosis 1)
- RPE (ribulose-5-phosphate-3-epimerase)
- CP (ceruloplasmin)
- ELOVL4 (ELOVL fatty acid elongase 4)
- MFRP (membrane frizzled-related protein)
- COL18A1 (collagen type XVIII alpha 1 chain)
- ALDH3A2 (aldehyde dehydrogenase 3 family member A2)
- RABGEF1 (RAB guanine nucleotide exchange factor 1)
- CNGA3 (cyclic nucleotide gated channel subunit alpha 3)
- VSX1 (visual system homeobox 1)
- RS1 (retinoschisin 1)
- TST (thiosulfate sulfurtransferase)
- HTRA1 (HtrA serine peptidase 1)
- TERF2IP (TERF2 interacting protein)
- ZFYVE26 (zinc finger FYVE-type containing 26)
- C1QTNF5 (C1q and TNF related 5)
- SPG11 (SPG11 vesicle trafficking associated, spatacsin)
- CDHR1 (cadherin related family member 1)
- RPGRIP1 (RPGR interacting protein 1)
- PRPH2 (peripherin 2)
- BEST1 (bestrophin 1)
- PPT1 (palmitoyl-protein thioesterase 1)
- CD36 (CD36 molecule (CD36 blood group))
- SEMA4A (semaphorin 4A)
- RAD51B (RAD51 paralog B)
- ATXN7 (ataxin 7)
- PROM1 (prominin 1)
- RPGR (retinitis pigmentosa GTPase regulator)
- CRP (C-reactive protein)
- CNGB3 (cyclic nucleotide gated channel subunit beta 3)
- FSCN2 (fascin actin-bundling protein 2, retinal)
- COL8A1 (collagen type VIII alpha 1 chain)
- PITPNM3 (PITPNM family member 3)
- RAP1A (RAP1A, member of RAS oncogene family)
- PRPH (peripherin)
- APOE (apolipoprotein E)
- IMPDH1 (inosine monophosphate dehydrogenase 1)
